Organism: Homo sapiens
Source: miEAA, TransmiR Transcription factors precursor

microRNAs (2):
hsa-mir-3198-2, hsa-mir-4485

microRNA set: LIN9
